Organism: Candidozyma auris
Source: Gene Ontology annotations
Aspect: biological process
Evidence codes: IEA electronic annotation

Genes annotated directly: acts upstream of or within, IEA (21):
- CJI97_002741
- CJI97_000469
- CJI97_002364
- CJI97_001908
- B9J08_001207
- B9J08_000507
- CJI97_001399
- B9J08_000150
- B9J08_005128
- CJI97_000508
- CIT1 (citrate (Si)-synthase)
- B9J08_000469
- CJI97_000155
- B9J08_000694
- B9J08_003466
- B9J08_002363
- CJI97_004289
- CJI97_004998
- CJI97_002825
- B9J08_002770
- B9J08_004224

GO term: tricarboxylic acid cycle
A nearly universal metabolic pathway in which the acetyl group of acetyl coenzyme A is effectively oxidized to two CO2 and four pairs of electrons are transferred to coenzymes. The acetyl group combines with oxaloacetate to form citrate, which undergoes successive transformations to isocitrate, 2-oxoglutarate, succinyl-CoA, succinate, fumarate, malate, and oxaloacetate again, thus completing the cycle. In eukaryotes the tricarboxylic acid is confined to the mitochondria. See also glyoxylate cycle.
Identifier: GO:0006099
Synonyms: citric acid cycle; Krebs cycle; oxidative TCA cycle; TCA cycle
Parent terms: is a primary metabolic process; part of aerobic respiration
